Organism: Canis lupus familiaris
Source: Gene Ontology annotations
Aspect: molecular function
Evidence codes: IBA biological aspect of ancestor; IEA electronic annotation

Genes annotated directly (2):
- A0A8I3RV69: enables, IBA; IEA
- VASP (vasodilator stimulated phosphoprotein): enables, IEA; IBA

Genes annotated directly: enables, IEA (6):
- CTTN (cortactin)
- DIAPH1 (diaphanous related formin 1)
- ENAH (ENAH actin regulator)
- EVL (Enah/Vasp-like)
- FMNL1 (formin like 1)
- HTT (huntingtin)

GO term: profilin binding
Binding to profilin, an actin-binding protein that forms a complex with G-actin and prevents it from polymerizing to form F-actin.
Identifier: GO:0005522
Parent terms: is a protein binding
